# Macrophage, Bone marrow, Melanoma

Organism: Mus musculus
Source: CellMarker 2.0
Tissue: Bone marrow
Condition: Melanoma

Marker genes (2):
- Adgre1 (adhesion G protein-coupled receptor E1): experiment (PMID 30721153)
- Itgam (integrin alpha M): experiment (PMID 30721153)

Cell Ontology: CL:0000235
Papers: MicroRNA-155 coordinates the immunological landscape within murine melanoma and correlates with immunity in human cancers. JCI insight 2019 (PMID 30721153)
